hydrogen peroxide metabolic process
Drosophila melanogaster, Gene Ontology annotations

The chemical reactions and pathways involving hydrogen peroxide (H2O2), a potentially harmful byproduct of aerobic cellular respiration which can cause damage to DNA.

Identifier: GO:0042743
Synonyms: H2O2 metabolic process; hydrogen peroxide metabolism
Parent terms: is a reactive oxygen species metabolic process
Child terms with annotated genes: hydrogen peroxide catabolic process (10); hydrogen peroxide biosynthetic process (1)
Aspect: biological process
Evidence codes: ISS sequence or structural similarity

Genes annotated directly (1):
- Pxt (Peroxinectin-like): involved in, ISS

Further genes annotated to more specific terms (11):
- ACOX1 (acyl-CoA oxidase 1)
- Cat (Catalase)
- CatB (Catalase B)
- Prx1 (Peroxiredoxin 1)
- Prx2 (Peroxiredoxin 2)
- Prx3 (Peroxiredoxin 3)
- Prx4 (Peroxiredoxin 4)
- Prx5 (Peroxiredoxin 5)
- Prx6a (Peroxiredoxin 6a)
- Prx6b (Peroxiredoxin 6b)
- Prx6c (Peroxiredoxin 6c)
